# PhoB-2 iModulon

Organism: Escherichia coli K-12 MG1655
Source: iModulonDB, dataset precise815
Method: independent component analysis of an RNA expression compendium
Expression variance explained: 0.08%

Member genes:
- phoE (b0241): outer membrane porin PhoE [Cell wall/membrane/envelope biogenesis]
- phoA (b0383): alkaline phosphatase [Inorganic ion transport and metabolism]
- psiF (b0384): PsiF family protein [Function unknown]
- phoR (b0400): sensory histidine kinase PhoR [Signal transduction mechanisms]
- ptsG (b1101): glucose-specific PTS enzyme IIBC component [Carbohydrate transport and metabolism]
- ugpE (b3451): sn-glycerol 3-phosphate ABC transporter membrane subunit UgpE [Carbohydrate transport and metabolism]
- ugpA (b3452): sn-glycerol 3-phosphate ABC transporter membrane subunit UgpA [Carbohydrate transport and metabolism]
- ugpB (b3453): sn-glycerol 3-phosphate ABC transporter periplasmic binding protein [Inorganic ion transport and metabolism]
- waaH (b3615): UDP-glucuronate:LPS(HepIII) glycosyltransferase [Function unknown]
- tpiA (b3919): triose-phosphate isomerase [Nucleotide transport and metabolism]
- phnN (b4094): ribose 1,5-bisphosphate phosphokinase [Nucleotide transport and metabolism]
- phnM (b4095): RPnTP hydrolase [Inorganic ion transport and metabolism]
- phnL (b4096): methylphosphonate degradation complex subunit PhnL [Inorganic ion transport and metabolism]
- phnK (b4097): carbon-phosphorus lyase subunit PhnK [Inorganic ion transport and metabolism]
- phnJ (b4098): carbon-phosphorus lyase core complex subunit PhnJ [Coenzyme transport and metabolism]
- phnI (b4099): carbon-phosphorus lyase core complex subunit PhnI [Inorganic ion transport and metabolism]
- phnH (b4100): carbon-phosphorus lyase core complex subunit PhnH [Inorganic ion transport and metabolism]
- phnG (b4101): carbon-phosphorus lyase core complex subunit PhnG [Inorganic ion transport and metabolism]
- phnF (b4102): putative transcriptional regulator PhnF [Transcription]
- phnE (b4583): phosphonate ABC transporter membrane subunit [Inorganic ion transport and metabolism]
- phnD (b4105): phosphonate ABC transporter periplasmic binding protein [Inorganic ion transport and metabolism]
- phnC (b4106): phosphonate ABC transporter ATP binding subunit [Inorganic ion transport and metabolism]
- mgtA (b4242): Mg(2(+)) importing P-type ATPase [Inorganic ion transport and metabolism]

Regulator: PhoB
Category: Phosphate Metabolism
Overlap with the known regulon: precision 83%, recall 40%
